GO term: endodermal-mesodermal cell signaling
Species: Rattus norvegicus
Database: Gene Ontology annotations
Description: Any process that mediates the transfer of information from endodermal cells to mesodermal cells.
Identifier: GO:0003133
Synonyms: endodermal-mesodermal cell signalling
Parent terms: is a cell-cell signaling
Aspect: biological process
Evidence codes: ISO sequence orthology

Genes annotated directly (2):
- Bmp2 (bone morphogenetic protein 2): involved in, ISO
- Pou5f1 (POU class 5 homeobox 1): involved in, ISO
